# ZNF488 (zinc finger protein 488)

Organism: Homo sapiens
Source: ChEA3 tissue library, heart
Content: genes co-expressed with the factor in samples of this tissue

Co-expressed genes (300):
CACNG7 BAX PRPS1 GPRC5A TSPAN8 PRAG1 EPS8L2 MEX3B PTGIS TMEM130 CLIP3 PMCH CST1 CHRNA6 WNT7A NPY4R TRIP6 LDOC1 PDLIM2 PRR5L LRRC15 PRSS23 CDK5 NLRP1 MARVELD1
PPP4R4 TRIM46 TP53 CORO1B FANK1 AC112198.1 CEMIP KSR1 ACTN4 BBC3 COL4A2 GIP RAB13 APMAP AGRN DPP3 ZDHHC12 SYT3 STXBP2 DBN1 FIBCD1 SERINC2 CTAGE8 GSDME ABHD4
DDB2 FTLP3 PRR15 AP2S1 SPOCK1 YIF1B RELL2 ASPHD2 MMP14 PYCR1 GPR45 DDR1 MOV10L1 SPARC PRAF2 CCN2 CCDC74A GANAB TRAF7 RECK VASN FOXL2 TFE3 VOPP1 CAMK2N2
DOK1 LRRC42 GAREM2 SDC1 RNPEP KRT7 ERCC2 APRT MAPK7 VAT1 VSIG10L TKT TMED9 COL1A1 CST2 PLIN3 CNN2 LASP1 ACTBL2 FKBPL PHF23 TES SPSB2 STAT1 GLMP
PKD2 ACOT7 RP11-295K3.1 AP1S1 PPP1R18 KISS1 PSG5 PANX2 TLCD1 AC234582.1 TXN ASPDH RPN2 ZNF425 DAGLB KLF16 TSSK6 EDIL3 SOWAHD ZYX PFN1 PXDN DDOST LRRC56 AHRR
UBE2Z NPAS1 PAWR RAB34 PIANP GKN2 CDK7 FBXW9 SLC22A23 ADAMTS10 MAN1B1 ZNF581 AL031664.1 PRKCA GFUS CYP24A1 VAV2 UCHL1 ENTREP3 CCDC24 SPRN COL1A2 FAM194C CDC42EP1 SLC25A1
PRELID1 CBLN3 SLC4A11 PDIA3 ETHE1 TPST1 SCRN1 UNC45A ITGB5 S100A3 PLXNB2 MICAL1 QSOX1 SH3BGRL3 MYDGF CLSTN1 PLOD1 MYH10 USP35 EXT2 FCHSD1 C6orf132 SUMF2 SLC35B2 MEGF6
CD200 NLGN2 DBNDD1 TLE1P1 CCDC80 SHISA5 PAPSS1 GNL1 INHBA IFITM10 OTUD5 BOK DNASE2 ALDH1A3 SLC12A8 YARS1 LAMP1 CFAP119 MXRA8 ABCC1 SERPINA9 SCAMP4 PPP1R14B CERCAM GPX8
POGLUT2 GAL3ST4 P4HB CNIH2 ARHGEF34P TMSB4X SGSH TMSB4XP8 TSHZ3 ARHGEF16 TRIAP1 AEN GALNT10 GALNT2 PLOD3 ARPC3 KDELR1 YKT6 FKBP10 DPYSL3 XXCOS-LUCA11.5 GGN SLAMF9 TOX2 WDR46
CCDC137 MRC2 PIP5KL1 METTL27 MTMR11 STX1A CTC-429P9.4 CBS PHF13 SEZ6L2 IRAK1 LIMK2 GRN RABAC1 GALNT5 RP11-977G19.10 GABRA5 RP11-420L9.2 ARF4 SEC61B AP2M1 EFEMP2 CTXN1 SLC45A3 LOXL2
KCND1 MTHFD1L KRT86 CFL1 SV2A VKORC1 TBC1D2 ANO10 SNAPC2 DCTD FZD2 DAP ANXA5 GALNT1 TRAPPC14 ANKRD26P1 TNFRSF21 AP2A1 S100A11 AMOTL2 TCTN3 SLC52A2 DSTNP2 ANTXR1 NACC1
ASPHD1 ECE1 EVA1A CDH11 TRAM2 GMPR2 CH17-232I21.1 CPA5 AK8 MGARP MAGED4B RP11-1166P10.1 KCNS1 ATP13A2 BMP6 PIK3R2 TP53I3 ABHD17C COL4A1 NPY4R2 ZMYND19 TMSB10 EMP3 FN1 PFN2
